negative regulation of cell division
Gallus gallus, Gene Ontology annotations

Any process that stops, prevents, or reduces the frequency, rate or extent of cell division.

Identifier: GO:0051782
Synonyms: down regulation of cell division; down-regulation of cell division; downregulation of cell division
Parent terms: is a negative regulation of cellular process; is a regulation of cell division
Regulates: negatively regulates cell division
Child terms with annotated genes: negative regulation of cytokinesis (5)
Aspect: biological process
Evidence codes: IEA electronic annotation

Genes annotated directly: involved in, IEA (4):
- BLM (Bloom syndrome RecQ like helicase)
- MYC (v-myc avian myelocytomatosis viral oncogene homolog)
- PTCH1 (patched 1)
- SUSD2 (sushi domain containing 2)

Further genes annotated to more specific terms (5):
- CHMP4C (charged multivesicular body protein 4C)
- E2F7 (E2F transcription factor 7)
- VPS4A (vacuolar protein sorting 4 homolog A)
- E2F8 (E2F transcription factor 8)
- ZFYVE19 (zinc finger FYVE-type containing 19)
